Organism: Rattus norvegicus
Source: Gene Ontology annotations
Aspect: biological process
Evidence codes: IBA biological aspect of ancestor; IEP expression pattern

Genes annotated directly (3):
- Creb1 (cAMP responsive element binding protein 1): involved in, IEP PMID:22523357
- Csn1s1 (casein alpha s1): involved in, IBA
- Ppargc1a (PPARG coactivator 1 alpha): involved in, IEP PMID:22523357

Further genes annotated to more specific terms (1):
- Ucp1 (uncoupling protein 1)

GO term: response to dehydroepiandrosterone
Any process that results in a change in state or activity of a cell or an organism (in terms of movement, secretion, enzyme production, gene expression, etc.) as a result of a dehydroepiandrosterone stimulus.
Identifier: GO:1903494
Parent terms: is a response to lipid; is a response to alcohol; is a response to ketone
Child terms with annotated genes: cellular response to dehydroepiandrosterone (1)
